GO term: sucrose alpha-glucosidase activity
Species: Canis lupus familiaris
Database: Gene Ontology annotations
Description: Catalysis of the reaction: sucrose + H2O = alpha-D-glucose + beta-D-fructose.
Identifier: GO:0004575
Synonyms: sucrose alpha-D-glucohydrolase activity
Parent terms: is a beta-fructofuranosidase activity; is a alpha-glucosidase activity
Aspect: molecular function
Evidence codes: IEA electronic annotation

Genes annotated directly (1):
- SI (sucrase-isomaltase): enables, IEA
